Organism: Mus musculus
Source: Alliance of Genome Resources disease annotations
Evidence codes: IEA electronic annotation; TAS traceable author statement

Associated genes (8):
- Adar (adenosine deaminase, RNA-specific): implicated, TAS (Adar<em1Dmsc>) PMID:41704749; TAS (Adar<em3Qwan>) PMID:34332594; TAS PMID:34343497 | implicated via orthology, IEA based on ADAR (Hsa)
- Ifih1 (interferon induced with helicase C domain 1): implicated via orthology, IEA based on IFIH1 (Hsa)
- Lsm11 (U7 snRNP-specific Sm-like protein LSM11): implicated via orthology, IEA based on LSM11 (Hsa)
- Rnaseh2a (ribonuclease H2, large subunit): implicated via orthology, IEA based on RNASEH2A (Hsa), RNH201 (Sce)
- Rnaseh2b (ribonuclease H2, subunit B): implicated via orthology, IEA based on RNASEH2B (Hsa)
- Rnaseh2c (ribonuclease H2, subunit C): implicated via orthology, IEA based on RNASEH2C (Hsa)
- Samhd1 (SAM domain and HD domain, 1): implicated via orthology, IEA based on SAMHD1 (Hsa), samhd1a (Dre)
- Trex1 (three prime repair exonuclease 1): implicated via orthology, IEA based on TREX1 (Hsa) | implicated, TAS (Trex1<tm1Tld>) PMID:18724932

Disease: Aicardi-Goutieres syndrome
A syndrome that is a genetically heterogeneous encephalopathy characterized in its most severe form by cerebral atrophy, leukodystrophy, intracranial calcifications, chronic cerebrospinal fluid lymphocytosis, increased CSF alpha-interferon, and negative serologic investigations for common prenatal infections.
Identifier: DOID:0050629
Synonyms: AGS; Cree encephalitis; encephalopathy with basal ganglia calcification; familial infantile encephalopathy with intracranial calcification and chronic cerebrospinal fluid lymphocytosis; pseudotoxoplasmosis syndrome
Parent terms: is a autosomal genetic disease; is a basal ganglia calcification; is a syndrome; is a autoimmune disease of the nervous system; is a Nervous System Malformations
